Organism: Homo sapiens
Source: miEAA, GO Annotations indirect mature

microRNAs (108):
hsa-miR-520g-3p hsa-miR-93-5p hsa-miR-6771-5p hsa-miR-3190-5p hsa-miR-1225-3p hsa-miR-106b-5p hsa-miR-4793-3p hsa-miR-520a-3p hsa-miR-6851-5p hsa-miR-519d-3p hsa-miR-2114-5p hsa-miR-7703 hsa-miR-5588-3p hsa-miR-1827 hsa-miR-3714 hsa-miR-3910 hsa-miR-6134 hsa-miR-650 hsa-miR-4753-3p hsa-miR-106a-5p hsa-miR-5089-5p hsa-miR-17-5p hsa-miR-20b-5p hsa-miR-6506-5p hsa-miR-665
hsa-miR-767-5p hsa-miR-6880-5p hsa-miR-520e-3p hsa-miR-6720-5p hsa-miR-6086 hsa-miR-512-3p hsa-miR-891a-3p hsa-miR-4695-5p hsa-miR-6512-3p hsa-miR-4707-3p hsa-miR-6817-3p hsa-miR-377-5p hsa-miR-484 hsa-miR-940 hsa-miR-500a-3p hsa-miR-5186 hsa-miR-6808-5p hsa-miR-526b-5p hsa-miR-6833-3p hsa-miR-548s hsa-miR-4252 hsa-miR-6840-3p hsa-miR-372-3p hsa-miR-520d-3p hsa-miR-302f
hsa-miR-6893-5p hsa-miR-302d-3p hsa-miR-578 hsa-miR-20b-3p hsa-miR-6809-3p hsa-miR-4768-3p hsa-miR-3612 hsa-miR-302e hsa-miR-25-3p hsa-miR-6873-3p hsa-miR-4768-5p hsa-miR-6746-5p hsa-miR-6499-3p hsa-miR-7977 hsa-miR-3689d hsa-miR-6511a-5p hsa-miR-92b-3p hsa-miR-32-5p hsa-miR-302b-3p hsa-miR-4681 hsa-miR-302a-3p hsa-miR-6807-5p hsa-miR-124-3p hsa-miR-7110-3p hsa-miR-1227-3p
hsa-miR-2467-3p hsa-miR-1910-3p hsa-miR-20a-5p hsa-miR-1233-3p hsa-miR-5589-5p hsa-miR-766-3p hsa-miR-4722-5p hsa-miR-219b-3p hsa-miR-520b-3p hsa-miR-363-3p hsa-miR-7847-3p hsa-miR-92a-3p hsa-miR-4731-5p hsa-miR-506-3p hsa-miR-619-5p hsa-miR-4257 hsa-miR-302c-3p hsa-miR-508-5p hsa-miR-3926 hsa-miR-520h hsa-miR-520c-3p hsa-miR-4635 hsa-miR-4537 hsa-miR-6889-3p hsa-miR-373-3p
hsa-miR-526b-3p hsa-miR-367-3p hsa-miR-6849-3p hsa-miR-150-5p hsa-miR-3975 hsa-miR-455-3p hsa-miR-186-3p hsa-miR-6516-5p

microRNA set: regulation of nuclear cell cycle DNA replication (GO:0033262)
